Organism: Mus musculus
Source: Alliance of Genome Resources disease annotations
Evidence codes: TAS traceable author statement

Associated genes (1):
- Slc4a4 (solute carrier family 4 (anion exchanger), member 4): implicated, TAS (Slc4a4<em1Mdp>) PMID:31040187

Disease: proximal renal tubular acidosis
A renal tubular transport disease characterized by an inability of the distal tubule to generate a sufficiently large hydrogen ion gradient between blood and tubular fluid.
Identifier: DOID:0061165
Synonyms: proximal type RTA; renal tubular acidosis II; type II renal tubular acidosis
Parent terms: is a renal tubular acidosis
Child terms with annotated genes: proximal renal tubular acidosis-ocular anomaly syndrome (1)
